Drugs and their targets in the Therapeutic Target Database (DSigDB)
Organism: Homo sapiens

Tyrphostin AG 538: inhibitor of EGFR
HTS-05058: inhibitor of EGFR
L-674,573: inhibitor of ALOX5AP, EGFR; drug s of EGFR
CO-1686: drug s of EGFR
CHEMBL461781: inhibitor of EGFR
Tyrphostin 23: inhibitor of EGFR
Lavendustin A: inhibitor of EGFR, LCK
FG-4592: inhibitor of EGLN2; drug s of EGLN2
2,4-PYRIDINEDICARBOXYLIC ACID: inhibitor of EGLN2
N-Oxalylglycine: inhibitor of EGLN2
7-METHYL-GUANOSINE-5'-TRIPHOSPHATE: inhibitor of EIF4E
7-Methyl-gdp: inhibitor of EIF4E
7-METHYL-GPPPA: inhibitor of EIF4E
ST033210: inhibitor of ELANE
CHEMBL108783: inhibitor of ELANE
2-methylbut-3-yn-2-yl 4-methoxybenzoate: inhibitor of ELANE
CHEMBL271819: inhibitor of ELANE
sivelestat sodium hydrate: inhibitor of ELANE; drug s of ELANE
CHEMBL7958: inhibitor of ELANE
CHEMBL7816: inhibitor of ELANE
CHEMBL403896: inhibitor of ELANE
AGN-PC-047BFI: inhibitor of ELANE
3,4-dichloroisocoumarin: inhibitor of ELANE
Urinastatin: inhibitor of ELANE
DNC000714: inhibitor of ELANE
CHEMBL98422: inhibitor of ELANE
CHEMBL447012: inhibitor of ELANE
(2-methylphenyl)-pyrazol-1-ylmethanone: inhibitor of ELANE
CHEMBL438709: inhibitor of ELANE
ICI-200355: inhibitor of ELANE
ICI-200880: inhibitor of ELANE
CHEMBL437538: inhibitor of ELANE
CHEMBL556728: inhibitor of ELANE
CHEMBL578583: inhibitor of ELANE
N,N-bis(cyanomethyl)-3,4-dimethoxybenzamide: inhibitor of ELANE
Latamoxef: inhibitor of ELANE; drug s of ELANE
Midesteine: inhibitor of ELANE
3,3-diethyl-1-phenylazetidine-2,4-dione: inhibitor of ELANE
CHEMBL408621: inhibitor of ELANE
CHEMBL566476: inhibitor of ELANE
